# positive regulation of cell size

Organism: Danio rerio
Source: Gene Ontology annotations
Aspect: biological process
Evidence codes: IBA biological aspect of ancestor

Any process that increases cell size.

Genes annotated directly (1):
- si:ch211-178n15.1 (si:ch211-178n15.1): involved in, IBA

Identifier: GO:0045793
Synonyms: up regulation of cell size; up-regulation of cell size; upregulation of cell size
Parent terms: is a regulation of cell size
